Organism: Homo sapiens
Source: GeneSigDB
Tissue: Pancreas
Study organism: Human
Platform: Custom cDNA Array
Source paper: PMID 12679940, Table11

Genes (28):
SOX5, ARHGDIB, TMSB4Y, CXCL14, A2M, IFNGR2, LUM, MGST3, UFD1, ARL6IP5, VIM, FSTL1, IFITM2, SPARC, ITGB5, RAB31, IGLL1, SFRP2, VCAN, KRT19, SERPINE2, FN1, TMSB4X, PTMA, DCN,
TMSB10, COL1A2, MTTP

Signature: Pancreas_Tan03_30genes_OverExpressed
Table 1. Over-expressed genes in pancreas carcinoma
